thin spiral ligament
Mus musculus, Mouse Genome Informatics, Mammalian Phenotype annotations of single-gene genotypes

reduced thickness of the periosteal lining of the bony cochlea that forms the outer wall of the cochlear duct to which the basal lamina attaches

Identifier: MP:0004863
Parent terms: is a abnormal spiral ligament morphology

Genes whose perturbation gives this phenotype (2):
- Atp6v1b1 (ATPase, H+ transporting, lysosomal V1 subunit B1): Atp6v1b1<vtx>/Atp6v1b1<vtx> PMID:28934385
- Slc26a4 (solute carrier family 26, member 4): Slc26a4<tm1Egr>/Slc26a4<tm1Egr> PMID:14690057
